Gene list: Dihydropteridine reductase deficiency
Species: Homo sapiens
Database: Enrichr library Rare Diseases GeneRIF Gene Lists
Set type: genes associated with a disease
Resource: https://www.ncbi.nlm.nih.gov/gene/about-generif

Genes (29):
ACADM, ALB, APOB, APOE, ASS1, CEBPA, DMD, DNAJC12, FOLH1, FXYD2, GALT, GCH1, GHRL, GPX3, HEXB, HNF1B, KLF1, MAOB, MTHFR, MTR, MTRR, PAH, PCBD1, PPARG, PRL,
PTS, QDPR, S100B, SERPINA1
